microRNA set: brush border (GO:0005903)
Species: Homo sapiens
Database: miEAA, GO Annotations indirect mature

microRNAs (187):
hsa-miR-1-3p, hsa-miR-106a-5p, hsa-miR-106b-3p, hsa-miR-106b-5p, hsa-miR-1178-3p, hsa-miR-1180-3p, hsa-miR-1199-3p, hsa-miR-1226-3p, hsa-miR-1228-5p, hsa-miR-1257, hsa-miR-125b-5p, hsa-miR-1289, hsa-miR-129-5p, hsa-miR-1302, hsa-miR-1304-3p, hsa-miR-132-5p, hsa-miR-137-3p, hsa-miR-142-5p, hsa-miR-143-3p, hsa-miR-144-3p, hsa-miR-145-3p, hsa-miR-148b-3p, hsa-miR-149-5p, hsa-miR-150-5p, hsa-miR-153-5p,
hsa-miR-155-5p, hsa-miR-16-1-3p, hsa-miR-17-5p, hsa-miR-183-3p, hsa-miR-183-5p, hsa-miR-184, hsa-miR-186-3p, hsa-miR-186-5p, hsa-miR-18a-5p, hsa-miR-1910-5p, hsa-miR-1914-5p, hsa-miR-192-5p, hsa-miR-193b-3p, hsa-miR-197-3p, hsa-miR-204-5p, hsa-miR-205-5p, hsa-miR-2054, hsa-miR-20a-5p, hsa-miR-20b-5p, hsa-miR-216b-3p, hsa-miR-218-5p, hsa-miR-221-3p, hsa-miR-222-3p, hsa-miR-224-3p, hsa-miR-2277-3p,
hsa-miR-2277-5p, hsa-miR-2355-3p, hsa-miR-23a-5p, hsa-miR-23b-3p, hsa-miR-23b-5p, hsa-miR-25-3p, hsa-miR-26b-5p, hsa-miR-2861, hsa-miR-29a-5p, hsa-miR-302a-3p, hsa-miR-302b-3p, hsa-miR-302c-3p, hsa-miR-302d-3p, hsa-miR-302e, hsa-miR-31-5p, hsa-miR-3116, hsa-miR-3191-3p, hsa-miR-3198, hsa-miR-32-5p, hsa-miR-320a-3p, hsa-miR-328-3p, hsa-miR-335-5p, hsa-miR-3606-3p, hsa-miR-3609, hsa-miR-3622b-5p,
hsa-miR-363-3p, hsa-miR-3646, hsa-miR-3660, hsa-miR-3662, hsa-miR-3672, hsa-miR-3677-5p, hsa-miR-3680-5p, hsa-miR-372-3p, hsa-miR-373-3p, hsa-miR-374a-5p, hsa-miR-377-3p, hsa-miR-377-5p, hsa-miR-378a-5p, hsa-miR-3920, hsa-miR-3940-5p, hsa-miR-3960, hsa-miR-4294, hsa-miR-4298, hsa-miR-4309, hsa-miR-4438, hsa-miR-4467, hsa-miR-4507, hsa-miR-4526, hsa-miR-4534, hsa-miR-4634,
hsa-miR-4684-3p, hsa-miR-4698, hsa-miR-4703-3p, hsa-miR-4706, hsa-miR-4708-5p, hsa-miR-4709-5p, hsa-miR-4731-5p, hsa-miR-4749-5p, hsa-miR-4763-5p, hsa-miR-4766-5p, hsa-miR-4770, hsa-miR-4772-3p, hsa-miR-4796-3p, hsa-miR-499a-3p, hsa-miR-499b-3p, hsa-miR-5001-3p, hsa-miR-5003-5p, hsa-miR-5089-5p, hsa-miR-512-3p, hsa-miR-513a-3p, hsa-miR-513c-3p, hsa-miR-519d-3p, hsa-miR-520a-3p, hsa-miR-520b-3p, hsa-miR-520c-3p,
hsa-miR-520d-3p, hsa-miR-520e-3p, hsa-miR-520f-3p, hsa-miR-520g-3p, hsa-miR-520h, hsa-miR-522-3p, hsa-miR-526b-3p, hsa-miR-526b-5p, hsa-miR-541-3p, hsa-miR-548ah-5p, hsa-miR-548az-5p, hsa-miR-548c-3p, hsa-miR-548t-5p, hsa-miR-5589-5p, hsa-miR-5590-3p, hsa-miR-561-3p, hsa-miR-577, hsa-miR-578, hsa-miR-6086, hsa-miR-6088, hsa-miR-615-3p, hsa-miR-619-5p, hsa-miR-636, hsa-miR-6504-3p, hsa-miR-6506-5p,
hsa-miR-6514-5p, hsa-miR-654-3p, hsa-miR-654-5p, hsa-miR-661, hsa-miR-6719-3p, hsa-miR-6730-3p, hsa-miR-6747-3p, hsa-miR-6750-3p, hsa-miR-676-3p, hsa-miR-6778-3p, hsa-miR-6780b-3p, hsa-miR-6786-5p, hsa-miR-6807-5p, hsa-miR-6817-3p, hsa-miR-6818-5p, hsa-miR-6839-3p, hsa-miR-6864-3p, hsa-miR-6873-3p, hsa-miR-6890-3p, hsa-miR-6894-3p, hsa-miR-6895-3p, hsa-miR-7110-3p, hsa-miR-7151-3p, hsa-miR-744-3p, hsa-miR-7852-3p,
hsa-miR-8055, hsa-miR-8072, hsa-miR-8082, hsa-miR-873-3p, hsa-miR-877-3p, hsa-miR-9-5p, hsa-miR-92a-3p, hsa-miR-92b-3p, hsa-miR-93-5p, hsa-miR-939-3p, hsa-miR-939-5p, hsa-miR-96-5p
